Organism: Xenopus laevis
Source: Gene Ontology annotations
Aspect: molecular function
Evidence codes: IEA electronic annotation

Genes annotated directly (2):
- uqcrfs1.L: enables, IEA
- uqcrfs1.S: enables, IEA

GO term: quinol-cytochrome-c reductase activity
Enables the transfer of a solute or solutes from one side of a membrane to the other according to the reaction: a quinol + 2 Fe(III)-cytochrome c = a quinone + 2 Fe(II)-cytochrome c + 2 H+(out).
Identifier: GO:0008121
Parent terms: is a electron transfer activity; is a proton transmembrane transporter activity; is a oxidoreduction-driven active transmembrane transporter activity; is a oxidoreductase activity, acting on diphenols and related substances as donors; is a active monoatomic ion transmembrane transporter activity
